Organism: Homo sapiens
Source: Harmonizome dataset DisGeNET Gene-Disease Associations
Set type: disease
Association: gene-disease associations curated from genetic association studies
Measurement: genetic association by data aggregation from genome-wide association and other genetic association studies

Genes (17):
- CCNQ (cyclin Q)
- DACT1 (dishevelled binding antagonist of beta catenin 1)
- FREM1 (FRAS1 related extracellular matrix 1)
- IL10RB (interleukin 10 receptor subunit beta)
- JAK3 (Janus kinase 3)
- KIF7 (kinesin family member 7)
- LONP1 (lon peptidase 1, mitochondrial)
- MKKS (MKKS centrosomal shuttling protein)
- MNX1 (motor neuron and pancreas homeobox 1)
- POLR1C (RNA polymerase I and III subunit C)
- POLR1D (RNA polymerase I and III subunit D)
- RECQL4 (RecQ like helicase 4)
- SALL1 (spalt like transcription factor 1)
- SALL4 (spalt like transcription factor 4)
- TCOF1 (treacle ribosome biogenesis factor 1)
- TCTN3 (tectonic family member 3)
- UBR1 (ubiquitin protein ligase E3 component n-recognin 1)

Gene set: Rectovaginal Fistula
The presence of a fistula between the vagina and the rectum. (Human Phenotype Ontology, HP_0000143)
Link: https://www.disgenet.org/browser/0/1/0/C0034895
